Organism: Caenorhabditis elegans
Source: Gene Ontology annotations
Aspect: biological process
Evidence codes: IBA biological aspect of ancestor; IEA electronic annotation

Genes annotated directly (5):
- smf-1 (NRAMP-like transporter smf-1): involved in, IBA
- smf-3 (NRAMP-like transporter smf-3): involved in, IBA
- fpn-1.2 (Solute carrier family 40 member): involved in, IEA
- fpn-1.1 (Solute carrier family 40 member): involved in, IEA
- smf-2 (NRAMP-like transporter smf-2): involved in, IBA

Further genes annotated to more specific terms (2):
- hmt-1 (Heavy metal tolerance factor 1)
- slc-25A37 (Mitoferrin)

GO term: iron ion transmembrane transport
A process in which an iron ion is transported from one side of a membrane to the other by means of some agent such as a transporter or pore.
Identifier: GO:0034755
Synonyms: iron ion membrane transport; transmembrane iron transport
Parent terms: is a iron ion transport; is a monoatomic cation transmembrane transport
Child terms with annotated genes: heme transmembrane transport (1); iron import into the mitochondrion (1)
